microRNA set: regulation of epithelial cell proliferation
Species: Homo sapiens
Database: miEAA, miRPathDB GO Biological process mature

microRNAs (74):
- hsa-miR-378b
- hsa-miR-145-5p
- hsa-miR-8089
- hsa-miR-182-5p
- hsa-miR-424-5p
- hsa-miR-23a-3p
- hsa-miR-146a-5p
- hsa-miR-138-5p
- hsa-miR-1-5p
- hsa-miR-124-3p
- hsa-miR-543
- hsa-miR-200b-3p
- hsa-miR-21-5p
- hsa-miR-125b-5p
- hsa-miR-296-5p
- hsa-miR-200c-3p
- hsa-miR-133b
- hsa-miR-144-3p
- hsa-miR-185-5p
- hsa-miR-448
- hsa-miR-203a-3p
- hsa-miR-153-3p
- hsa-miR-181a-5p
- hsa-miR-221-3p
- hsa-miR-625-5p
- hsa-miR-451a
- hsa-miR-4700-5p
- hsa-miR-494-3p
- hsa-miR-155-5p
- hsa-miR-34a-5p
- hsa-miR-218-5p
- hsa-miR-214-3p
- hsa-miR-34a-3p
- hsa-miR-30a-3p
- hsa-miR-199a-3p
- hsa-miR-155-3p
- hsa-miR-3201
- hsa-miR-135b-5p
- hsa-miR-495-3p
- hsa-miR-487b-3p
- hsa-miR-429
- hsa-miR-125a-5p
- hsa-miR-205-5p
- hsa-miR-22-3p
- hsa-miR-148b-3p
- hsa-miR-148a-3p
- hsa-miR-376c-3p
- hsa-miR-101-3p
- hsa-miR-1-3p
- hsa-miR-206
- hsa-miR-128-3p
- hsa-miR-199a-5p
- hsa-miR-892b
- hsa-miR-27a-3p
- hsa-miR-106a-5p
- hsa-miR-4667-5p
- hsa-miR-326
- hsa-miR-126-3p
- hsa-miR-193a-3p
- hsa-miR-422a
- hsa-miR-130a-3p
- hsa-miR-223-3p
- hsa-miR-152-3p
- hsa-miR-1181
- hsa-miR-200a-3p
- hsa-miR-135a-5p
- hsa-miR-29a-3p
- hsa-miR-27b-3p
- hsa-miR-4791
- hsa-miR-29b-3p
- hsa-miR-656-3p
- hsa-miR-29c-3p
- hsa-miR-140-5p
- hsa-miR-582-5p
